# C-acyltransferase activity (GO:0016408)

Organism: Caenorhabditis elegans
Source: WormEnrichr library Coexpression Predicted GO Molecular Function 2018
Set type: genes predicted for the term from their co-expression with genes already linked to it

Genes (200):
aat-4, aat-6, abce-1, abhd-3.1, abhd-3.2, abt-4, AC3.5, acaa-2, acl-7, aco-1, aco-2, acox-1.1, acox-1.2, acox-1.4, acox-1.5, acox-1.6, acox-3, adh-5, adk-1, ads-1, alh-1, alh-12, alh-3, alh-4, alh-5,
alh-6, alh-9, amt-4, anmt-2, apy-1, aqp-8, asb-2, asg-2, asp-2, asp-3, atad-3, B0228.7, B0250.5, B0395.3, bcat-1, best-14, C14H10.3, C17C3.1, C18B2.5, C31H5.6, C45E5.1, cah-4, cept-1, cest-2.2, cpl-1,
cpr-4, cpr-5, cpr-6, cpt-2, cpz-1, cpz-2, cri-3, csq-1, ctl-1, ctl-2, ctsa-1.1, ctsa-2, ctsa-3.1, cyn-1, cyn-6, cyp-35A2, daf-22, dhcr-24, dhgd-1, dhod-1, dhrs-4, dhs-3, dnpp-1, dpyd-1, drd-1,
ech-5, ech-7, ech-8, eelo-2, eif-3.H, elo-1, elo-2, elo-3, elo-5, elo-6, eppl-1, erfa-1, etfa-1, exc-15, F09E5.3, F32H5.1, F35C8.5, F56F10.1, fard-1, fars-3, fat-6, fce-1, ftn-2, gba-1, gba-4,
gcp-2.1, gcst-1, ges-1, gldc-1, glt-1, gly-5, gly-8, gob-1, got-1.2, got-2.2, gpdh-2, gsnl-1, gst-36, gst-42, gstk-1, gsy-1, gta-1, haao-1, hach-1, haf-4, haf-9, hmit-1.3, hpd-1, hprt-1, inx-15,
inx-16, ipgm-1, ivd-1, K02F3.2, K12H4.7, kat-1, kmo-1, lev-11, lipl-5, ltah-1.2, maoc-1, mct-3, mdh-1, mecr-2, mpc-1, mppa-1, mrp-3, nas-37, nduf-9, ndus-8, nhx-2, nuo-5, oatr-1, pas-7, pck-2,
pcp-1, pcp-2, pcp-3, pcp-4, pgk-1, pgp-3, pmt-2, pnp-1, R07E3.1, R09F10.1, rhr-1, sdha-1, sgk-1, slc-36.2, smd-1, spl-1, srf-3, T02G5.7, T10F2.2, T16G12.1, tba-4, tdo-2, tnt-2, tpi-1, tufm-1,
ucr-1, ugt-12, ugt-16, ugt-17, ugt-21, ugt-48, ugt-58, ugt-6, ugt-63, ugt-7, umps-1, vha-11, vha-16, vha-4, vha-6, Y16B4A.2, Y32F6A.4, Y39G8B.1, Y47G6A.19, Y7A5A.1, ZC434.9, zip-3, zipt-13, zipt-2.1, ZK550.6
